Organism: Rattus norvegicus
Source: Gene Ontology annotations
Aspect: biological process
Evidence codes: IBA biological aspect of ancestor; IDA direct assay; IEA electronic annotation; IMP mutant phenotype; ISO sequence orthology; ISS sequence or structural similarity

Genes annotated directly (20):
- Hip1 (huntingtin interacting protein 1): acts upstream of or within, ISO | involved in, IDA PMID:11889126; ISO
- Gas7 (growth arrest specific 7): involved in, IBA
- Gak (cyclin G associated kinase): involved in, ISO
- Fcho2 (FCH and mu domain containing endocytic adaptor 2): involved in, ISS; IBA; IEA; ISO
- Clta (clathrin, light chain A): involved in, IEA; ISO
- Ap2b1 (adaptor related protein complex 2 subunit beta 1): involved in, IDA PMID:8262066; IEA
- Ap1b1 (adaptor related protein complex 1 subunit beta 1): involved in, IDA PMID:8262066; IEA
- Nsg1 (neuronal vesicle trafficking associated 1): involved in, IEA
- Snap91 (synaptosome associated protein 91): involved in, IDA (has input UniProtKB:Q00610) PMID:11756460; IEA; ISO
- Synj2 (synaptojanin 2): involved in, ISS; ISO
- Dab2 (DAB adaptor protein 2): involved in, IMP PMID:19000037; ISO
- Cltc (clathrin heavy chain): involved in, IBA; ISO
- Nsg2 (neuronal vesicle trafficking associated 2): involved in, IEA
- Epn1 (Epsin 1): involved in, IDA PMID:11756460
- Picalm: involved in, IDA PMID:11190274; IEA; ISO
- Fcho1 (FCH and mu domain containing endocytic adaptor 1): involved in, IBA; IEA; ISO
- Clint1 (clathrin interactor 1): involved in, IMP PMID:12213833
- Eps15 (epidermal growth factor receptor pathway substrate 15): involved in, IEA; ISO
- Hip1r (huntingtin interacting protein 1 related): involved in, IBA; IEA; ISO
- Caly (calcyon neuron-specific vesicular protein): involved in, IEA; ISS; ISO

Further genes annotated to more specific terms (1):
- Dnm1 (dynamin 1)

GO term: clathrin coat assembly
The process that results in the assembly of clathrin triskelia into the ordered structure known as a clathrin cage.
Identifier: GO:0048268
Synonyms: clathrin cage assembly
Parent terms: is a protein-containing complex assembly
Child terms with annotated genes: clathrin coat assembly involved in endocytosis (1)
